Gene list: extracellular matrix assembly
Species: Homo sapiens
Database: Harmonizome dataset GO Biological Process Annotations 2015
Description: The aggregation, arrangement and bonding together of the extracellular matrix. (Gene Ontology, GO_0085029)
Link: http://amigo.geneontology.org/amigo/term/GO:0085029
Set type: biological process

Genes (15):
ATP7A, FBLN5, GAS6, GPM6B, HAPLN2, HAS1, HAS2, HAS3, IHH, LOX, MFAP4, MYH11, TGFB1, THSD4, TNXB
